Kinase: PAK5 (p21 (RAC1) activated kinase 5)
Species: Homo sapiens
Database: KEA3, NetworKIN library
Content: substrates predicted by NetworKIN

Predicted substrates (19):
ARHGEF6 BAIAP2 PAK2 ITSN1 MAP2K7 BAD LIMK1 MAP2K4 MAP2K1 PAK4 MYLK2 MYLK NCK1 IQGAP2 RAF1 GNG12 PAK5 ARHGEF7 PLD1
